Organism: Mus musculus
Source: Mouse Genome Informatics, Mammalian Phenotype annotations of single-gene genotypes

Genes whose perturbation gives this phenotype (10):
- Sox17 (SRY (sex determining region Y)-box 17): Sox17<tm1Ysk>/Sox17<tm1Ysk> PMID:11973269
- Fgf10 (fibroblast growth factor 10): Fgf10<tm1Ska>/Fgf10<tm1Ska> PMID:16956603
- Foxf1 (forkhead box F1): Foxf1<tm1Pca>/Foxf1<tm1Pca> PMID:11124112
- Cyp26a1 (cytochrome P450, family 26, subfamily a, polypeptide 1): Cyp26a1<tm1.1Ptk>/Cyp26a1<tm1.1Ptk> PMID:11157778
- Ednrb (endothelin receptor type B): Ednrb<s-l>/Ednrb<s-l> PMID:4772386
- Ror2 (receptor tyrosine kinase-like orphan receptor 2): Ror2<Y324C>/Ror2<Y324C> PMID:22216013
- Nodal (nodal growth differentiation factor): Nodal<tm1Mku>/Nodal<tm1.1Mku> PMID:11311163
- Dact1 (dishevelled-binding antagonist of beta-catenin 1): Dact1<tm1Yegc>/Dact1<tm1Yegc> PMID:20145239
- Ovol2 (ovo like zinc finger 2): Ovol2<tm1Xdai>/Ovol2<tm1Xdai> PMID:16423343
- Nr6a1 (nuclear receptor subfamily 6, group A, member 1): Nr6a1<tm1Coo>/Nr6a1<tm1Coo> PMID:11134352

Further genes annotated to more specific terms (1):
- Mixl1 (Mix paired-like homeobox)

Phenotype: abnormal hindgut morphology
any structural anomaly of the caudal portion of the primitive digestive tube of the embryo
Identifier: MP:0008786
Parent terms: is a abnormal digestive system development
Child terms with annotated genes: absent hindgut (2)
